Organism: Mus musculus
Source: Alliance of Genome Resources disease annotations
Evidence codes: IEA electronic annotation

Associated genes (97):
- Ccl21a (C-C motif chemokine ligand 21 (serine)): marker via orthology, IEA based on CCL21 (Hsa)
- Cd36 (CD36 molecule): implicated via orthology, IEA based on Cd36 (Rno)
- Bad (BCL2-associated agonist of cell death): marker via orthology, IEA based on Bad (Rno)
- Anxa1 (annexin A1): marker via orthology, IEA based on Anxa1 (Rno)
- Nfe2l2 (nuclear factor, erythroid derived 2, like 2): implicated via orthology, IEA based on Nfe2l2 (Rno)
- Icam1 (intercellular adhesion molecule 1): marker via orthology, IEA based on Icam1 (Rno)
- Il18 (interleukin 18): marker via orthology, IEA based on IL18 (Hsa)
- Il1b (interleukin 1 beta): implicated via orthology, IEA based on Il1b (Rno)
- Ccr8 (C-C motif chemokine receptor 8): marker via orthology, IEA based on Ccr8 (Rno)
- Defb3 (defensin beta 3): marker via orthology, IEA based on DEFB4A (Hsa)
- Ccl21f (C-C motif chemokine ligand 21F): marker via orthology, IEA based on CCL21 (Hsa)
- Ccr5 (C-C motif chemokine receptor 5): marker via orthology, IEA based on CCR5 (Hsa)
- Tnf (tumor necrosis factor): implicated via orthology, IEA based on TNF (Hsa)
- Ccl22 (C-C motif chemokine ligand 22): marker via orthology, IEA based on CCL22 (Hsa)
- Il17a (interleukin 17A): marker via orthology, IEA based on IL17A (Hsa), Il17a (Rno)
- Ccl21b (C-C motif chemokine ligand 21B (leucine)): marker via orthology, IEA based on CCL21 (Hsa)
- Ptgs2 (prostaglandin-endoperoxide synthase 2): implicated via orthology, IEA based on PTGS2 (Hsa) | marker via orthology, IEA based on Ptgs2 (Rno)
- Ccl17 (C-C motif chemokine ligand 17): marker via orthology, IEA based on CCL17 (Hsa), Ccl17 (Rno)
- Bdkrb1 (bradykinin receptor, beta 1): implicated via orthology, IEA based on BDKRB1 (Hsa)
- Ccl2 (C-C motif chemokine ligand 2): marker via orthology, IEA based on Ccl2 (Rno)
- Muc5ac (mucin 5, subtypes A and C, tracheobronchial/gastric): marker via orthology, IEA based on Muc5ac (Rno)
- B3gat1 (beta-1,3-glucuronyltransferase 1): marker via orthology, IEA based on B3gat1 (Rno)
- Pdgfra (platelet derived growth factor receptor, alpha polypeptide): marker via orthology, IEA based on Pdgfra (Rno)
- Defb7 (defensin beta 7): marker via orthology, IEA based on DEFB4A (Hsa)
- Notch1 (notch 1): marker via orthology, IEA based on Notch1 (Rno)
- Stat1 (signal transducer and activator of transcription 1): implicated via orthology, IEA based on Stat1 (Rno)
- Mmp9 (matrix metallopeptidase 9): marker via orthology, IEA based on Mmp9 (Rno)
- Habp2 (hyaluronic acid binding protein 2): marker via orthology, IEA based on Habp2 (Rno)
- Cat (catalase): marker via orthology, IEA based on CAT (Hsa)
- Plau (plasminogen activator, urokinase): implicated via orthology, IEA based on PLAU (Hsa), Plau (Rno)
- Igfbp5 (insulin-like growth factor binding protein 5): marker via orthology, IEA based on IGFBP5 (Hsa)
- Il1rn (interleukin 1 receptor antagonist): implicated via orthology, IEA based on IL1RN (Hsa) | marker via orthology, IEA based on IL1RN (Hsa)
- Scgb1a1 (secretoglobin, family 1A, member 1): marker via orthology, IEA based on SCGB1A1 (Hsa), Scgb1a1 (Rno)
- Alox5 (arachidonate 5-lipoxygenase): marker via orthology, IEA based on ALOX5 (Hsa)
- Hsp90aa1 (heat shock protein 90, alpha (cytosolic), class A member 1): marker via orthology, IEA based on Hsp90aa1 (Rno)
- Gstp3 (glutathione S-transferase pi 3): marker via orthology, IEA based on GSTP1 (Hsa)
- Ager (advanced glycosylation end product-specific receptor): marker via orthology, IEA based on AGER (Hsa), Ager (Rno)
- Gstp2 (glutathione S-transferase, pi 2): marker via orthology, IEA based on GSTP1 (Hsa)
- Vwf (Von Willebrand factor): marker via orthology, IEA based on Vwf (Rno)
- Jag1 (jagged 1): marker via orthology, IEA based on Jag1 (Rno)
- Gch1 (GTP cyclohydrolase 1): marker via orthology, IEA based on Gch1 (Rno)
- Mbl2 (mannose-binding lectin (protein C) 2): implicated via orthology, IEA based on MBL2 (Hsa)
- Defb8 (defensin beta 8): marker via orthology, IEA based on DEFB4A (Hsa)
- Hgf (hepatocyte growth factor): marker via orthology, IEA based on HGF (Hsa)
- Il1a (interleukin 1 alpha): implicated via orthology, IEA based on IL1A (Hsa) | marker via orthology, IEA based on Il1a (Rno)
- Sftpc (surfactant associated protein C): implicated via orthology, IEA based on SFTPC (Hsa)
- Igfbp3 (insulin-like growth factor binding protein 3): marker via orthology, IEA based on IGFBP3 (Hsa)
- Ccn2 (cellular communication network factor 2): marker via orthology, IEA based on Ccn2 (Rno)
- Egr1 (early growth response 1): marker via orthology, IEA based on EGR1 (Hsa)
- Ccl21d (C-C motif chemokine ligand 21D): marker via orthology, IEA based on CCL21 (Hsa)
- Ccl11 (C-C motif chemokine ligand 11): marker via orthology, IEA based on CCL11 (Hsa)
- Edn1 (endothelin 1): marker via orthology, IEA based on EDN1 (Hsa), Edn1 (Rno)
- Ccl19 (C-C motif chemokine ligand 19): marker via orthology, IEA based on CCL19 (Hsa)
- Egfr (epidermal growth factor receptor): marker via orthology, IEA based on Egfr (Rno)
- Cdh1 (cadherin 1): marker via orthology, IEA based on CDH1 (Hsa), Cdh1 (Rno)
- Il15 (interleukin 15): marker via orthology, IEA based on IL15 (Hsa)
- Mmp1a (matrix metallopeptidase 1a (interstitial collagenase)): implicated via orthology, IEA based on Mmp1 (Rno)
- Ccl21e (C-C motif chemokine ligand 21E): marker via orthology, IEA based on CCL21 (Hsa)
- Twist1 (twist basic helix-loop-helix transcription factor 1): marker via orthology, IEA based on TWIST1 (Hsa)
- Tgfa (transforming growth factor alpha): implicated via orthology, IEA based on TGFA (Hsa)
- Defb5 (defensin beta 5): marker via orthology, IEA based on DEFB4A (Hsa)
- Il4 (interleukin 4): marker via orthology, IEA based on Il4 (Rno)
- Ace (angiotensin I converting enzyme): implicated via orthology, IEA based on Ace (Rno)
- Tfpi (tissue factor pathway inhibitor): implicated via orthology, IEA based on TFPI (Hsa)
- Elane (elastase, neutrophil expressed): implicated via orthology, IEA based on Elane (Rno)
- Agt (angiotensinogen): implicated via orthology, IEA based on Agt (Rno)
- Serpine1 (serine (or cysteine) peptidase inhibitor, clade E, member 1): implicated via orthology, IEA based on SERPINE1 (Hsa), Serpine1 (Rno) | marker via orthology, IEA based on Serpine1 (Rno)
- Chi3l1 (chitinase 3 like 1): marker via orthology, IEA based on CHI3L1 (Hsa)
- Bdnf (brain derived neurotrophic factor): marker via orthology, IEA based on BDNF (Hsa)
- Dnm1l (dynamin 1-like): marker via orthology, IEA based on DNM1L (Hsa), Dnm1l (Rno)
- Top2a (topoisomerase (DNA) II alpha): implicated via orthology, IEA based on TOP2A (Hsa)
- Il18r1 (interleukin 18 receptor 1): marker via orthology, IEA based on IL18R1 (Hsa)
- Cysltr1 (cysteinyl leukotriene receptor 1): marker via orthology, IEA based on Cysltr1 (Rno)
- Defb1 (defensin beta 1): marker via orthology, IEA based on DEFB1 (Hsa)
- Sftpb (surfactant associated protein B): implicated via orthology, IEA based on SFTPB (Hsa)
- Tlr9 (toll-like receptor 9): marker via orthology, IEA based on TLR9 (Hsa)
- Gstp1 (glutathione S-transferase, pi 1): marker via orthology, IEA based on GSTP1 (Hsa)
- Timp1 (tissue inhibitor of metalloproteinase 1): marker via orthology, IEA based on Timp1 (Rno)
- Defb4 (defensin beta 4): marker via orthology, IEA based on DEFB4A (Hsa)
- Csf2 (colony stimulating factor 2 (granulocyte-macrophage)): marker via orthology, IEA based on Csf2 (Rno)
- Col1a1 (collagen, type I, alpha 1): marker via orthology, IEA based on Col1a1 (Rno)
- Mfn2 (mitofusin 2): marker via orthology, IEA based on Mfn2 (Rno)
- Col1a2 (collagen, type I, alpha 2): marker via orthology, IEA based on Col1a2 (Rno)
- Defb6 (defensin beta 6): marker via orthology, IEA based on DEFB4A (Hsa)
- Chrm3 (cholinergic receptor, muscarinic 3, cardiac): implicated via orthology, IEA based on CHRM3 (Hsa)
- Tgfb1 (transforming growth factor, beta 1): marker via orthology, IEA based on Tgfb1 (Rno) | implicated via orthology, IEA based on TGFB1 (Hsa), Tgfb1 (Rno)
- Ap3b1 (adaptor-related protein complex 3, beta 1 subunit): implicated via orthology, IEA based on AP3B1 (Hsa)
- Ccr4 (C-C motif chemokine receptor 4): marker via orthology, IEA based on Ccr4 (Rno)
- Tgfbr2 (transforming growth factor, beta receptor II): marker via orthology, IEA based on Tgfbr2 (Rno)
- Hsp90ab1 (heat shock protein 90 alpha (cytosolic), class B member 1): marker via orthology, IEA based on Hsp90ab1 (Rno)
- Sftpa1 (surfactant associated protein A1): marker via orthology, IEA based on SFTPA1 (Hsa) | implicated via orthology, IEA based on SFTPA1 (Hsa)
- Smad4 (SMAD family member 4): implicated via orthology, IEA based on Smad4 (Rno)
- Hspd1 (heat shock protein 1 (chaperonin)): marker via orthology, IEA based on Hspd1 (Rno)
- Il13 (interleukin 13): marker via orthology, IEA based on IL13 (Hsa), Il13 (Rno)
- Ngf (nerve growth factor): marker via orthology, IEA based on NGF (Hsa)
- Chit1 (chitinase 1): implicated via orthology, IEA based on CHIT1 (Hsa)
- Nkx2-5 (NK2 homeobox 5): marker via orthology, IEA based on Nkx2-5 (Rno)

Further genes annotated to more specific terms (61):
Ackr1 Akt1 Apoa1 Brd4 Ccr3 Cflar Crlf2 Cxcl14 Cxcl5 Ddr1 Ear1 Ear10 Ear14 Ear2 Ear3 Ear4 Ear6 Ehmt2 Ep300 F3 Fgfr2 Fosl2 H2-Eb1 H2-Eb2 Hba-a1
Hba-a2 Hbb-b1 Hbb-b2 Hbb-bh2 Hbb-bs Hbb-bt Hspa1a Hspa1b Hspa1l Il1rl1 Il2ra Klrk1 Mapt Mill1 Mill2 Mir184 Mir31 Mmp1b Mmp3 Muc1 Nedd4l Ntrk2 Parp1 Pot1a Rnase2a
Rnase2b Rora Serpine2 Setd2 Slc40a1 Smad2 Smad6 Stat3 Tert Thbd Tslp

Disease: pulmonary fibrosis
An interstitial lung disease that is characterized by destruction, scarring, and thickening of the interstitial lung tissues and progressive pulmonary function loss in a restrictive pattern, has symptom progressive shortness of breath, fatigue, and chronic cough, possibly has material basis in exposure to certain chemicals, autoimmune conditions, and radiation. It can be caused by inhaling hazardous chemicals, certain diseases, medication and genetics or unknown causes.
Identifier: DOID:3770
Synonyms: fibrosing alveolitides; Fibrosing Alveolitis; fibrosis of lung; pulmonary fibroses
Parent terms: is a interstitial lung disease; is a Fibrosis
Child terms with annotated genes: idiopathic pulmonary fibrosis (68)
